GO term: neuropeptide receptor binding
Species: Sus scrofa
Database: Gene Ontology annotations
Description: Binding to a neuropeptide receptor.
Identifier: GO:0071855
Parent terms: is a G protein-coupled receptor binding
Child terms with annotated genes: apelin receptor binding (2); bombesin receptor binding (4); galanin receptor binding (1); melanin-concentrating hormone receptor binding (1); melanocortin receptor binding (3); neurokinin receptor binding (1); neuropeptide Y receptor binding (3); orexigenic neuropeptide QRFP receptor binding (1); prolactin-releasing peptide receptor binding (1); vasoactive intestinal polypeptide receptor binding (2); orexin receptor binding (1); neuromedin U receptor binding (1); corticotropin-releasing hormone receptor binding (4)
Aspect: molecular function
Evidence codes: IBA biological aspect of ancestor; IEA electronic annotation

Genes annotated directly (2):
- NPPA (natriuretic peptide A): enables, IEA
- NTS (neurotensin): enables, IBA; IEA

Further genes annotated to more specific terms (25):
ADCYAP1, AGRP, APELA, APLN, ASIP, CRH, EDN1, EDN2, EDN3, GAL, GNAO1, HCRT, MRAP, NMB, NMU, NPY, PMCH, PPY, PRLH, PYY, QRFP, TAC1, UCN, UCN2, VIP
